Gene set: Metastatic insulinoma
Species: Homo sapiens
Database: Enrichr library Rare Diseases AutoRIF ARCHS4 Predictions
Set type: genes associated with a disease
Resource: https://amp.pharm.mssm.edu/geneshot/

Genes (200):
A1CF, AADAC, ABCD1, ACSM5, ADH1A, ADH1C, ADH6, AGFG2, AGT, AGXT, ALB, ALDH4A1, AMBP, ANG, ANGPTL3, ANPEP, APOA5, APOC3, APOC4-APOC2, APOH, ARHGEF10L, ARHGEF11, ASGR2, ASL, ATRN,
BCL3, C1RL, C1S, C2, C4A, C4B, C8A, C8B, CD81, CDC42BPB, CERS2, CFB, CFI, CHMP4B, CHPF2, CIC, CLPTM1, CPB2, CPE, CTDSP1, CTSA, CYP2C8, CYP2C9, CYP2D6, CYP4A11,
CYP4F2, DNM2, DPYS, ELL2, EPHX1, ERO1B, ESRRA, F10, F11, F2, F7, F9, FABP1, FCGRT, FGA, FGB, FGL1, FTCD, FURIN, G6PC1, GAA, GAK, GC, GCH1, GJB1,
GLYCTK, GNAS, GRAMD1A, GRINA, GRN, H6PD, HAO1, HGD, HNF4A, HP, HPN, HPR, HPX, HSD17B6, IL13RA1, INF2, ITIH1, ITIH3, ITIH4, KHNYN, KIAA2013, KNG1, LAMP1, LRP10, LRP5,
MAFB, MAN1A1, MAPKAPK2, MAT1A, MBL2, MGAT1, MGAT4B, MINK1, MLXIPL, MOGS, MST1, MVP, MYO1D, NAGLU, NR1H4, NR1I2, NUCB1, OAF, OGFR, ORM1, ORM2, OTC, P4HB, PAH, PAPSS2,
PARM1, PCK2, PCNX3, PGAP6, PHRF1, PLEKHM2, PLG, PLXNB2, PNPLA6, POR, PPP1R12C, PPP6R2, PROC, PRODH2, PTPN23, PXDC1, RAB5C, RBP4, RNF128, RP11-407N17.3, RP5-966M1.6, RRBP1, RXRA, SAA4, SBNO2,
SCAF1, SCG5, SCGN, SDF4, SEC16B, SELENOP, SERPINA1, SERPINA4, SERPINC1, SERPINF2, SLC12A7, SLC22A1, SLC22A7, SLC2A2, SLC30A8, SLC38A10, SLC38A3, SLC38A4, SLC39A14, SLC39A7, SLC4A2, SLC66A2, SLC7A2, SMPD1, SPSB1,
SRC, SURF4, SUSD6, TAOK2, TBC1D9B, TGOLN2, TICAM1, TMBIM1, TMEM127, TMEM176A, TMEM176B, TMEM259, TMEM37, TMEM63B, TMPRSS6, TNFRSF1A, TNIP1, TNS3, TOM1, TPCN1, UGT2B7, UPF1, VTN, ZDHHC5, ZSWIM8
